Spinal Muscular Atrophy, Infantile, James Type
Rattus norvegicus, Rat Genome Database disease ontology annotations

Identifier: DOID:9004357
Synonyms: SMAJI
Parent terms: is a spinal muscular atrophy
Evidence codes: ISO sequence orthology

Genes annotated directly (2):
- Fhod3 (formin homology 2 domain containing 3): ISO from ClinVar PMID:25741868
- Gars1 (glycyl-tRNA synthetase 1): ISO from OMIM; ISO from ClinVar PMID:17101916
